# GOBP_EXTRAEMBRYONIC_MEMBRANE_DEVELOPMENT

Organism: Homo sapiens
Source: MSigDB 2026.2.Hs, GO biological process

extraembryonic membrane development

Members (7):
- PAXIP1 (PAX interacting protein 1)
- BMP5 (bone morphogenetic protein 5)
- BMP7 (bone morphogenetic protein 7)
- ASCL2 (achaete-scute family bHLH transcription factor 2)
- E2F7 (E2F transcription factor 7)
- TAF10 (TATA-box binding protein associated factor 10)
- E2F8 (E2F transcription factor 8)

Exact source: GO:1903867
